Set: lymph node hypoplasia
Species: Mus musculus (genes given as human orthologs)
Database: Harmonizome dataset MPO Gene-Phenotype Associations
Description: Underdevelopment of the lymph nodes. (Human Phenotype Ontology, HP_0002732)
Link: http://www.informatics.jax.org/searches/Phat.cgi?id=MP:0008101
Set type: phenotype
Association: gene-phenotype associations from phenotyping studies of knockout mice
Measurement: association by various assays depending on phenotype

Genes (34):
BCL3, CCRL2, CD3G, CD40LG, CTLA4, CYTIP, DOCK2, FLT3LG, FOXN1, GALNT1, IL15RA, IL34, IL7, IL7R, ITGB2, JAK3, LBR, LCP2, MYC, NCKAP1L, NEDD9, NFATC3, PRKDC, RAG2, SELL,
SGPL1, SIT1, SLC35C1, TNF, TNFSF13B, TNFSF15, TRAT1, XRCC5, ZEB1
